# adipocytes

Organism: Homo sapiens
Source: Harmonizome dataset Phosphosite Textmining Biological Term Annotations
Set type: biological term
Association: protein-biological term associations by occurrence of biological term in abstracts of publications describing phosphosite on protein
Measurement: association by text-mining

Genes (110):
- JUN (Jun proto-oncogene, AP-1 transcription factor subunit)
- PPP2CA (protein phosphatase 2 catalytic subunit alpha)
- ACLY (ATP citrate lyase)
- NOS3 (nitric oxide synthase 3)
- MAPK8 (mitogen-activated protein kinase 8)
- SOX9 (SRY-box transcription factor 9)
- FABP3 (fatty acid binding protein 3)
- CAVIN1 (caveolae associated protein 1)
- CEBPA (CCAAT enhancer binding protein alpha)
- PTK2B (protein tyrosine kinase 2 beta)
- ELK1 (ETS transcription factor ELK1)
- CDK5 (cyclin dependent kinase 5)
- TSC2 (TSC complex subunit 2)
- DLC1 (DLC1 Rho GTPase activating protein)
- DGAT1 (diacylglycerol O-acyltransferase 1)
- CHEK1 (checkpoint kinase 1)
- MAPK3 (mitogen-activated protein kinase 3)
- SIK3 (SIK family kinase 3)
- STXBP4 (syntaxin binding protein 4)
- SLC2A4 (solute carrier family 2 member 4)
- SMAD3 (SMAD family member 3)
- RPS6 (ribosomal protein S6)
- EXOC4 (exocyst complex component 4)
- AQP2 (aquaporin 2)
- AKT2 (AKT serine/threonine kinase 2)
- RALGAPA2 (Ral GTPase activating protein catalytic subunit alpha 2)
- PPARG (peroxisome proliferator activated receptor gamma)
- CBL (Cbl proto-oncogene)
- FABP4 (fatty acid binding protein 4)
- CAV2 (caveolin 2)
- GATA2 (GATA binding protein 2)
- PLIN1 (perilipin 1)
- TP53 (tumor protein p53)
- CYTH3 (cytohesin 3)
- AKT3 (AKT serine/threonine kinase 3)
- TBC1D4 (TBC1 domain family member 4)
- MAPK1 (mitogen-activated protein kinase 1)
- PIK3R3 (phosphoinositide-3-kinase regulatory subunit 3)
- RPA2 (replication protein A2)
- RPS6KB1 (ribosomal protein S6 kinase B1)
- SOCS3 (suppressor of cytokine signaling 3)
- PRKAR2A (protein kinase cAMP-dependent type II regulatory subunit alpha)
- PRKAA1 (protein kinase AMP-activated catalytic subunit alpha 1)
- PIKFYVE (phosphoinositide kinase, FYVE-type zinc finger containing)
- PRKAA2 (protein kinase AMP-activated catalytic subunit alpha 2)
- PPP2R5C (protein phosphatase 2 regulatory subunit B'gamma)
- PRKCZ (protein kinase C zeta)
- CTNNB1 (catenin beta 1)
- SRC (SRC proto-oncogene, non-receptor tyrosine kinase)
- LEPR (leptin receptor)
- PCNA (proliferating cell nuclear antigen)
- LPIN1 (lipin 1)
- DDIT3 (DNA damage inducible transcript 3)
- MAP3K11 (mitogen-activated protein kinase kinase kinase 11)
- NRIP1 (nuclear receptor interacting protein 1)
- INPPL1 (inositol polyphosphate phosphatase like 1)
- GPAM (glycerol-3-phosphate acyltransferase, mitochondrial)
- C2CD5 (C2 calcium dependent domain containing 5)
- PXN (paxillin)
- CYTH2 (cytohesin 2)
- CLASP2 (cytoplasmic linker associated protein 2)
- CREB1 (cAMP responsive element binding protein 1)
- PRKAR2B (protein kinase cAMP-dependent type II regulatory subunit beta)
- PDE3B (phosphodiesterase 3B)
- LIPE (lipase E, hormone sensitive type)
- SH2B2 (SH2B adaptor protein 2)
- NFATC4 (nuclear factor of activated T cells 4)
- AKT1S1 (AKT1 substrate 1)
- STK11 (serine/threonine kinase 11)
- CAV1 (caveolin 1)
- MTOR (mechanistic target of rapamycin kinase)
- ARHGAP5 (Rho GTPase activating protein 5)
- CEBPB (CCAAT enhancer binding protein beta)
- PDPK1 (3-phosphoinositide dependent protein kinase 1)
- SIK1 (salt inducible kinase 1)
- CBLB (Cbl proto-oncogene B)
- PHB1 (prohibitin 1)
- IRS1 (insulin receptor substrate 1)
- MAPKAP1 (MAPK associated protein 1)
- STXBP3 (syntaxin binding protein 3)
- NEU3 (neuraminidase 3)
- MAPK14 (mitogen-activated protein kinase 14)
- PFKFB2 (6-phosphofructo-2-kinase/fructose-2,6-biphosphatase 2)
- SIK2 (salt inducible kinase 2)
- CRTC2 (CREB regulated transcription coactivator 2)
- H2AX (H2A.X variant histone)
- ESYT1 (extended synaptotagmin 1)
- THOC5 (THO complex subunit 5)
- SGK1 (serum/glucocorticoid regulated kinase 1)
- PDZD11 (PDZ domain containing 11)
- CHEK2 (checkpoint kinase 2)
- ADRB2 (adrenoceptor beta 2)
- MAPK9 (mitogen-activated protein kinase 9)
- EIF4EBP1 (eukaryotic translation initiation factor 4E binding protein 1)
- PTK2 (protein tyrosine kinase 2)
- ACACA (acetyl-CoA carboxylase alpha)
- GSK3A (glycogen synthase kinase 3 alpha)
- ARRB1 (arrestin beta 1)
- GSK3B (glycogen synthase kinase 3 beta)
- FOXO1 (forkhead box O1)
- CYTH1 (cytohesin 1)
- TBC1D1 (TBC1 domain family member 1)
- WNK1 (WNK lysine deficient protein kinase 1)
- SYN2 (synapsin II)
- AKT1 (AKT serine/threonine kinase 1)
- BCKDHA (branched chain keto acid dehydrogenase E1 subunit alpha)
- INSR (insulin receptor)
- PNPLA2 (patatin like domain 2, triacylglycerol lipase)
- LNPEP (leucyl and cystinyl aminopeptidase)
- EEF2K (eukaryotic elongation factor 2 kinase)
